Intrinsic Sleep Disorders
Homo sapiens, Rat Genome Database disease ontology annotations

Dyssomnias (i.e., insomnias or hypersomnias) associated with dysfunction of internal sleep mechanisms or secondary to a sleep-related medical disorder (e.g., sleep apnea, post-traumatic sleep disorders, etc.). (From Thorpy, Sleep Disorders Medicine, 1994, p187)

Identifier: DOID:9000166
Synonyms: Intrinsic Sleep Disorder; Post-Traumatic Hypersomnia; Posttraumatic Hypersomnia; Posttraumatic Hypersomnias; post-traumatic hypersomnias; Sleep State Misperception
Parent terms: is a Dyssomnias
Child terms with annotated genes: restless legs syndrome (18); sleep apnea (193); recurrent hypersomnia (38); Sleep Initiation and Maintenance Disorders (39)
Evidence codes: IAGP association of genotype and phenotype

Genes annotated directly (1):
- EDN3 (endothelin 3): IAGP PMID:8696331

Further genes annotated to more specific terms (269):
DDX3X, HLA-DRB1, ZBTB18, HNF1A, IL18, BICD2, DENND5B, NOS3, NPC1, GHRH, SFTPB, GHRL, PRNP, FGFR3, VPS13D, NRP2, SLC30A9, STX1B, BDNF, ARV1, MUC1, ATN1, BCHE, INS, UGP2,
ZFX, ADAR, DSCAM, HLA-DPB1, ITPR1, TLX3, MAGEL2, CTLA4, SMC1A, CCL2, TRH, NGF, CHD7, IL1B, EIF3G, RPS6KA3, EHMT1, STAT1, TRA, MAPT, CNP, IL33, LEPR, CYSLTR1, PHIP,
TUBB4A, APP, KIF5B, NR3C1, COL4A1, NUBPL, METTL23, PTX3, PRR12, RET, PSAT1, MIR146A, AFG2B, CAMK2D, CYSLTR2, QARS1, TTN, CTSA, TBP, ADORA2A, SLC17A5, KDM5B, NALCN, AGTPBP1, MEIS1,
NEFL, PPARGC1A, SLC2A10, UNC80, POMC, CAMTA1, PHOX2B, MAP4, CTSS, ACE, GNAS, RHOBTB2, ABCB1, CTCF, RELA, KCNQ3, COX20, IL6, TPH2, SELENON, BRWD3, FLVCR1, TARDBP, KCNA1, APOE,
MEGF10, HMOX1, PENK, TRA2B, BTBD9, SLC12A2, IL6R, ANKRD11, NEXMIF, MMP9, INO80, HGSNAT, CYBA, CCL5, IL33R, VARS2, EDNRA, NAV3, POC1A, PTGS2, ARMC9, LDLR, S100B, LINS1, SERPINE1,
CP, DEAF1, ANK3, SDHD, ASXL2, TUBB2A, P2RY11, MOG, COL2A1, MYORG, PTCH1, CPLANE1, CACNA1A, WDR26, YPEL3, WDR20, SLC9A3, CXCL6, SPOP, GDNF, TACR1, KMT2C, SOCS2, TNFRSF1A, HCRTR2,
SPTLC1, TNF, TF, HECW2, CHD4, ELN, PLXND1, LAS1L, ADIPOQ, MTMR8, GCH1, CTSK, BRSK2, GJB4, RTN4IP1, DNMT1, GNPTAB, TGFB2, TAC1, DRD3, WDR44, ZNF292, CRP, NAA10, PTPRD,
ASPM, IDS, PLA2G7, MYO1H, PURA, TRRAP, SLC25A42, ATXN3, BMP7, NOTCH2, SATB2, PIK3CA, HCRT, ALMS1, EIF5A, SLC11A2, PUF60, GABRR3, VDR, LTC4S, GTF2I, TSC2, ARHGEF9, LBX1, ARID1A,
CPT2, SRCAP, TBCD, WNK3, GATA4, TRAPPC4, TMEM208, NSD1, PDGFB, HLA-DQA1, GC, SCN5A, CHKB, LMX1B, ICAM1, F11, CD40LG, SCN10A, COL6A1, SLC6A4, SHANK3, AFF3, ARVCF, ARID1B, MTOR,
GHSR, GLS, CREBBP, ACTB, CHRNA3, MT-ND5, NOS2, TBX1, SLC35A2, EDN1, QRICH1, CPT1B, POLR3A, DDC, CAMK2B, GABRB3, HTR2A, DYRK1A, GLI2, EIF2S3, NF1, IL10, BAZ2B, HLA-DQB1, ADRB1,
KIF7, KMT2A, HBB, HTR2C, CHD8, SCN2A, CHD2, CYP27A1, RUSC2, MECP2, CSNK2A1, SURF1, NTRK1, NRG1, ADORA1, AGO2, HP, LEP, ALX4
